Organism: Homo sapiens
Source: Probes & Drugs

Targets (14):
- CDK2 (cyclin dependent kinase 2): biochemical pActivity 6.0
- CDK4 (cyclin dependent kinase 4): biochemical pActivity 6.0
- CDKL5 (cyclin dependent kinase like 5): inhibitor; biochemical pActivity 5.91
- CLK1 (CDC like kinase 1): inhibitor; biochemical pActivity 6.24
- CLK4 (CDC like kinase 4): inhibitor; biochemical pActivity 6.22
- CSNK1A1 (casein kinase 1 alpha 1): inhibitor; biochemical pActivity 6.0
- CSNK1D (casein kinase 1 delta): inhibitor; biochemical pActivity 6.93
- CSNK1E (casein kinase 1 epsilon): inhibitor; biochemical pActivity 6.75
- DYRK1A (dual specificity tyrosine phosphorylation regulated kinase 1A): inhibitor; biochemical pActivity 6.1
- MAPK8 (mitogen-activated protein kinase 8): inhibitor; biochemical pActivity 5.78
- MELK (maternal embryonic leucine zipper kinase): inhibitor; biochemical pActivity 5.76
- NQO2 (N-ribosyldihydronicotinamide:quinone dehydrogenase 2): inhibitor; biochemical pActivity 5.9
- RIOK2 (RIO kinase 2): inhibitor; biochemical pActivity 6.31
- TGFBR2 (transforming growth factor beta receptor 2): inhibitor; biochemical pActivity 6.14

Compound: GW683003X
